# CUGGGGG

Organism: Mus musculus
Source: miEAA, miRBase Seed family mature

microRNAs (2):
- mmu-miR-7117-5p
- mmu-miR-7212-5p
